GO term: positive regulation of peripheral T cell tolerance induction
Species: Rattus norvegicus
Database: Gene Ontology annotations
Description: Any process that activates or increases the frequency, rate, or extent of peripheral T cell tolerance induction.
Identifier: GO:0002851
Synonyms: up regulation of peripheral T cell tolerance induction; up-regulation of peripheral T cell tolerance induction; upregulation of peripheral T cell tolerance induction
Parent terms: is a positive regulation of peripheral tolerance induction; is a positive regulation of T cell tolerance induction; is a positive regulation of T cell mediated immunity; is a regulation of peripheral T cell tolerance induction
Regulates: positively regulates peripheral T cell tolerance induction
Aspect: biological process
Evidence codes: ISO sequence orthology

Genes annotated directly (1):
- Foxp3 (forkhead box P3): acts upstream of or within, ISO
